# mir125a5p

Organism: Homo sapiens
Source: Harmonizome dataset GeneRIF Biological Term Annotations
Set type: biological term
Association: gene-biological term associations from literature-supported statements describing functions of genes
Measurement: association by literature curation

Genes (10):
EGFR, MIR125A, MIR203A, MIR21, MIR31, MIRLET7E, PTEN, TAFAZZIN, TP53, TP63
